anatomical structure morphogenesis
Homo sapiens, Gene Ontology annotations

The process in which anatomical structures are generated and organized. Morphogenesis pertains to the creation of form.

Identifier: GO:0009653
Synonyms: anatomical structure organization; morphogenesis
Parent terms: is a developmental process; part of anatomical structure development
Child terms with annotated genes: cell morphogenesis (496); morphogenesis of a branching structure (68); lymphangiogenesis (11); lens morphogenesis in camera-type eye (14); cardiogenic plate morphogenesis (1); membranous septum morphogenesis (6); outflow tract morphogenesis (64); endocardium morphogenesis (5); heart valve morphogenesis (56); cardiac chamber morphogenesis (93); establishment of tissue polarity (9); foregut morphogenesis (2); hindgut morphogenesis (4); post-embryonic animal morphogenesis (1); animal organ morphogenesis (585); body morphogenesis (25); central nervous system morphogenesis (4); hindbrain morphogenesis (23); cerebellum morphogenesis (22); rhombomere morphogenesis (1); cranial nerve morphogenesis (19); cerebellar granular layer morphogenesis (7); cerebellar molecular layer morphogenesis (2); cerebellar Purkinje cell layer morphogenesis (10); cerebellar cortex morphogenesis (20); hair follicle morphogenesis (17); appendage morphogenesis (63); tube morphogenesis (406); ascending aorta morphogenesis (4); foramen ovale closure (1); limb joint morphogenesis (4); lymph vessel morphogenesis (14); umbilical cord morphogenesis (2); post-anal tail morphogenesis (2); anatomical structure arrangement (12); establishment of anatomical structure orientation (2); embryonic morphogenesis (323); anatomical structure formation involved in morphogenesis (626); tissue morphogenesis (363); forebrain morphogenesis (5); cell projection morphogenesis (384); anatomical structure regression (10); retina morphogenesis in camera-type eye (37); head morphogenesis (20); face morphogenesis (18); cardiac septum morphogenesis (54); lung lobe morphogenesis (1); developmental growth involved in morphogenesis (77); apoptotic process involved in morphogenesis (2); prostate gland stromal morphogenesis (1); iris morphogenesis (8); ciliary body morphogenesis (2); fungiform papilla morphogenesis (4); retina vasculature morphogenesis in camera-type eye (5); cerebellum vasculature morphogenesis (1); trabecula morphogenesis (27); renal system vasculature morphogenesis (8); kidney vasculature morphogenesis (8); ectodermal placode morphogenesis (6); nephron morphogenesis (44)
Aspect: biological process
Further genes annotated only to more specific terms: 1409
Evidence codes: IBA biological aspect of ancestor; IEA electronic annotation; IMP mutant phenotype; ISS sequence or structural similarity; NAS non-traceable author statement; TAS traceable author statement

Genes annotated directly (77):
- BICD1 (BICD cargo adaptor 1): involved in, TAS PMID:9367685
- CASR (calcium sensing receptor): involved in, TAS PMID:7916660
- CES1P1 (carboxylesterase 1 pseudogene 1): involved in, TAS PMID:10452915
- CHUK (component of inhibitor of nuclear factor kappa B kinase complex): involved in, TAS PMID:10747982
- CLTCL1 (clathrin heavy chain like 1): involved in, TAS PMID:8733128
- CPM (carboxypeptidase M): involved in, TAS PMID:7797563
- CST6 (cystatin E/M): involved in, TAS PMID:9099741
- DEAF1 (DEAF1 transcription factor): involved in, TAS PMID:9773984
- DKK3 (dickkopf Wnt signaling pathway inhibitor 3): involved in, TAS PMID:10570958
- DKKL1 (dickkopf like acrosomal protein 1): involved in, TAS PMID:10570958
- EFNB2 (ephrin B2): involved in, TAS PMID:9630219
- EN1 (engrailed homeobox 1): involved in, TAS PMID:8094370
- EREG (epiregulin): involved in, TAS PMID:9337852
- ERVW-1 (endogenous retrovirus group W member 1, envelope): involved in, TAS PMID:10693809
- EYA1 (EYA transcriptional coactivator and phosphatase 1): involved in, TAS PMID:9020840
- EYA3 (EYA transcriptional coactivator and phosphatase 3): involved in, TAS PMID:9020840
- EYA4 (EYA transcriptional coactivator and phosphatase 4): involved in, TAS PMID:9887327
- EZH1 (enhancer of zeste 1 polycomb repressive complex 2 subunit): involved in, TAS PMID:8921387
- F2R (coagulation factor II thrombin receptor): involved in, TAS PMID:9701242
- FAT1 (FAT atypical cadherin 1): involved in, TAS PMID:8586420; IEA
- FGF1 (fibroblast growth factor 1): involved in, TAS PMID:1693186
- FGF18 (fibroblast growth factor 18): involved in, TAS PMID:9742123
- FGF3 (fibroblast growth factor 3): involved in, TAS PMID:2470007; IEA
- FGF8 (fibroblast growth factor 8): involved in, NAS PMID:8595889
- FOXE1 (forkhead box E1): involved in, NAS PMID:9169137; IBA
- FSCN2 (fascin actin-bundling protein 2, retinal): involved in, TAS PMID:10783262; IEA
- GATA3 (GATA binding protein 3): involved in, TAS PMID:10935639; IEA
- GCM1 (GCM transcription factor 1): involved in, TAS PMID:8962155
- GPC3 (glypican 3): involved in, TAS PMID:8589713
- GSC2 (goosecoid homeobox 2): involved in, TAS PMID:9150167
- HIRA (histone cell cycle regulator): involved in, TAS PMID:7633437
- HOXA1 (homeobox A1): involved in, IMP PMID:16155570
- HOXA11 (homeobox A11): involved in, TAS PMID:9745033
- HOXA4 (homeobox A4): involved in, TAS PMID:1675427
- HOXB5 (homeobox B5): involved in, TAS PMID:3000607
- HOXC13 (homeobox C13): involved in, TAS PMID:10835276
- IER3 (immediate early response 3): involved in, TAS PMID:9196025
- IGF2BP2 (insulin like growth factor 2 mRNA binding protein 2): involved in, TAS PMID:9891060
- IGF2BP3 (insulin like growth factor 2 mRNA binding protein 3): involved in, TAS PMID:9891060
- KRT18 (keratin 18): involved in, TAS PMID:2434380
- KRT35 (keratin 35): involved in, TAS PMID:8823373
- LBX1 (ladybird homeobox 1): involved in, TAS PMID:8645601
- LHX1 (LIM homeobox 1): involved in, ISS; IEA
- LIG1 (DNA ligase 1): involved in, TAS PMID:8696349
- LST1 (leukocyte specific transcript 1): involved in, NAS PMID:10944527
- LYVE1 (lymphatic vessel endothelial hyaluronan receptor 1): involved in, TAS PMID:10037799
- MAB21L1 (mab-21 like 1): involved in, TAS PMID:8733127
- MCAM (melanoma cell adhesion molecule): involved in, TAS PMID:8378324
- MLXIPL (MLX interacting protein like): involved in, TAS PMID:9860302
- MPZL2 (myelin protein zero like 2): involved in, TAS PMID:9585423
- MRPL40 (mitochondrial ribosomal protein L40): involved in, TAS PMID:9790763
- NEDD8 (NEDD8 ubiquitin like modifier): involved in, TAS PMID:9694792
- NFE2L1 (NFE2 like bZIP transcription factor 1): involved in, TAS PMID:9501099
- PAX7 (paired box 7): involved in, TAS PMID:9339373; IEA
- PAX8 (paired box 8): involved in, TAS PMID:9590296
- PHLDA3 (pleckstrin homology like domain family A member 3): involved in, TAS PMID:10594239
- PITX1 (paired like homeodomain 1): involved in, TAS PMID:9070926; IBA
- PKD1 (polycystin 1, transient receptor potential channel interacting): involved in, TAS PMID:9326937
- POU5F1 (POU class 5 homeobox 1): involved in, TAS PMID:9814708
- PTBP3 (polypyrimidine tract binding protein 3): involved in, TAS PMID:10207106
- RAC1 (Rac family small GTPase 1): involved in, TAS PMID:9572733
- RCAN3 (regulator of calcineurin 3): involved in, TAS PMID:10756093
- S1PR3 (sphingosine-1-phosphate receptor 3): involved in, TAS PMID:10555146
- SCML2 (Scm polycomb group protein like 2): involved in, IMP PMID:10331946
- SFRP5 (secreted frizzled related protein 5): involved in, TAS PMID:10072424
- SIAH1 (siah E3 ubiquitin protein ligase 1): involved in, TAS PMID:9403064
- SIX2 (SIX homeobox 2): involved in, TAS PMID:10773454
- SIX4 (SIX homeobox 4): involved in, TAS PMID:10640827
- SOX10 (SRY-box transcription factor 10): involved in, TAS PMID:9425902
- SOX13 (SRY-box transcription factor 13): involved in, TAS PMID:10198172
- TBX10 (T-box transcription factor 10): involved in, TAS PMID:9545502; IEA
- TBX19 (T-box transcription factor 19): involved in, TAS PMID:9888994
- TBX6 (T-box transcription factor 6): involved in, TAS PMID:9888994; IEA
- TH (tyrosine hydroxylase): involved in, TAS PMID:7715703
- TPD52 (tumor protein D52): involved in, TAS PMID:8632896
- TSHB (thyroid stimulating hormone subunit beta): involved in, TAS PMID:2792087
- ZNF141 (zinc finger protein 141): involved in, TAS PMID:8268908

Genes annotated directly: involved in, IBA (37):
- FOXI3 (forkhead box I3)
- FOXQ1 (forkhead box Q1)
- SMAD6 (SMAD family member 6)
- FOXA1 (forkhead box A1)
- FOXD4L4 (forkhead box D4 like 4)
- FOXL1 (forkhead box L1)
- FOXA3 (forkhead box A3)
- FOXD4 (forkhead box D4)
- FOXL2 (forkhead box L2)
- SMAD4 (SMAD family member 4)
- FOXE3 (forkhead box E3)
- FOXS1 (forkhead box S1)
- FOXB1 (forkhead box B1)
- SMAD2 (SMAD family member 2)
- FOXD2 (forkhead box D2)
- FOXA2 (forkhead box A2)
- ARMC5 (armadillo repeat containing 5)
- FOXC1 (forkhead box C1)
- SMAD3 (SMAD family member 3)
- FOXI2 (forkhead box I2)
- PITX3 (paired like homeodomain 3)
- PITX2 (paired like homeodomain 2)
- FOXD4L3 (forkhead box D4 like 3)
- SMAD9 (SMAD family member 9)
- SMAD1 (SMAD family member 1)
- FOXB2 (forkhead box B2)
- SMAD5 (SMAD family member 5)
- FOXD1 (forkhead box D1)
- FOXD4L6 (forkhead box D4 like 6)
- FOXD4L1 (forkhead box D4 like 1)
- FOXD4L5 (forkhead box D4 like 5)
- FOXC2 (forkhead box C2)
- SMAD7 (SMAD family member 7)
- ATOH8 (atonal bHLH transcription factor 8)
- FOXD3 (forkhead box D3)
- FOXL3 (forkhead box L3)
- FOXI1 (forkhead box I1)

Genes annotated directly: involved in, IEA (33):
BSG, CDC42, COL18A1, COL6A1, CSF1R, DCHS1, ECE1, GATA1, GATA2, GATA4, GATA5, GATA6, GLI1, GLI2, GLI3, HEY1, HEY2, HEYL, HOXB3, ILK, ITGB8, KLHL12, LRRK2, MMP14, PAX3,
PAX6, PLXNA2, PTPRJ, RAB23, STK4, TBX1, TTC8, WNT3
